Organism: Mus musculus
Source: MSigDB 2026.2.Mm, GO biological process

Members (35):
Casp1 Egr1 Gsdmd Ikbkb Il1b Il1r1 Il1r2 Il1rap Il1rl2 Il1rn Il6 Irak1 Irak2 Irak3 Irak4 Map3k7 Mapk3 Myd88 Nek7 Nfkbia Nlrp3 Nlrp6 Otud4 Plcb1 Rela
Rps6ka4 Rps6ka5 Sigirr St18 Tax1bp1 Tnip2 Tollip Traf6 Vrk2 Zbp1

Gene set: GOBP_INTERLEUKIN_1_MEDIATED_SIGNALING_PATHWAY
interleukin-1-mediated signaling pathway
Exact source: GO:0070498
